MINK1 (misshapen like kinase 1)
Homo sapiens, KEA3, STRING.bind library

Content: physical partners from STRING

Interacting proteins (26):
CALM3 RNF41 ACTA2 TRAF2 TRAF4 MAP1B KIFAP3 TUBA1B TRAF5 YWHAB PDZRN4 CASKIN1 YWHAZ LNX1 ENSA TRAF1 TRAF7 ABI1 SPTBN2 TRAF3 TRAF6 RNF151 PKP4 SMAD2 NEFM
PDZRN3
